Organism: Mus musculus
Source: Alliance of Genome Resources curated wild-type expression
Aspect: anatomical structure

Genes expressed here (109):
- Lats2 (large tumor suppressor 2): (TS28, knock-in reporter)
- Elk3 (ETS transcription factor ELK3): (TS28, RNA in situ) PMID:20932939
- Fzd1 (frizzled class receptor 1): (TS28, knock-in reporter)
- Nbn (nibrin): (TS28, RNA in situ) PMID:10915761
- Mapkapk2 (MAP kinase-activated protein kinase 2): (TS28, knock-in reporter)
- Lta (lymphotoxin A): (TS28, RNA in situ) PMID:7846035
- D17H6S56E-5 (DNA segment, Chr 17, human D6S56E 5): (TS28, RNA in situ) PMID:20932939; (TS27, RNA in situ) PMID:20932939
- Nr2f6 (nuclear receptor subfamily 2, group F, member 6): (TS28, RNA in situ) PMID:20932939
- Phf21a (PHD finger protein 21A): (TS27, RNA in situ) PMID:20932939; (TS28, RNA in situ) PMID:20932939
- Axl (AXL receptor tyrosine kinase): (TS28, knock-in reporter)
- Fblim1 (filamin binding LIM protein 1): (TS27, RNA in situ) PMID:20932939
- Sox9 (SRY (sex determining region Y)-box 9): (TS28, RNA in situ) PMID:20932939
- Arg1 (arginase, liver): (TS27, RNA in situ) PMID:12049781
- Stat1 (signal transducer and activator of transcription 1): (TS28, RNA in situ) PMID:20932939; (TS27, RNA in situ) PMID:20932939
- Krt14 (keratin 14): (TS26, immunohistochemistry) PMID:36136514
- Lmo4 (LIM domain only 4): (TS28, immunohistochemistry) PMID:15805422
- Cldn4 (claudin 4): (TS28, immunohistochemistry) PMID:18195351
- Dgcr8 (DGCR8, microprocessor complex subunit): (TS28, RNA in situ) PMID:12705904
- Itga4 (integrin alpha 4): (TS28, immunohistochemistry) PMID:7526952
- Bcl2 (B cell leukemia/lymphoma 2): (TS28, immunohistochemistry) PMID:8360476
- Sst (somatostatin): (TS28, immunohistochemistry) PMID:12115637
- Rgs13 (regulator of G-protein signaling 13): (TS28, RNA in situ) PMID:12193720; (TS28, immunohistochemistry) PMID:12193720
- Gabrp (gamma-aminobutyric acid type A receptor subunit pi): (TS28, knock-in reporter)
- Irf8 (interferon regulatory factor 8): (TS28, RNA in situ) PMID:20932939
- Tnfaip2 (tumor necrosis factor, alpha-induced protein 2): (TS28, RNA in situ) PMID:8106408
- Trp53 (transformation related protein 53): (TS26, RNA in situ) PMID:1821855
- Adgre5 (adhesion G protein-coupled receptor E5): (TS28, knock-in reporter)
- Adipor2 (adiponectin receptor 2): (TS28, knock-in reporter)
- Pax5 (paired box 5): (TS28, RNA in situ) PMID:20932939
- Cldn7 (claudin 7): (TS28, immunohistochemistry) PMID:18195351
- Pou2af1 (POU domain, class 2, associating factor 1): (TS28, RNA in situ) PMID:20932939; (TS27, RNA in situ) PMID:20932939
- Jag1 (jagged 1): (TS28, immunohistochemistry) PMID:15882997
- Lipa (lipase A, lysosomal acid type): (TS28, RNA in situ) PMID:8725147
- Lmbr1l (limb region 1 like): (TS28, knock-in reporter)
- Rrp15 (ribosomal RNA processing 15 homolog): (TS28, RNA in situ) PMID:17163456
- Atp11a (ATPase, class VI, type 11A): (TS28, RNA in situ) PMID:11015572
- Spi1 (Spi-1 proto-oncogene): (TS28, RNA in situ) PMID:20932939; (TS27, RNA in situ) PMID:20932939
- Dkk1 (dickkopf WNT signaling pathway inhibitor 1): (TS28, RNA in situ) PMID:16730481
- Myc (Myc proto-oncogene, bHLH transcription factor): (TS28, RNA in situ) PMID:9519870
- Ncoa3 (nuclear receptor coactivator 3): (TS28, RNA in situ) PMID:20932939; (TS27, RNA in situ) PMID:20932939
- Zbtb7a (zinc finger and BTB domain containing 7a): (TS28, RNA in situ) PMID:20932939
- Pou2f1 (POU domain, class 2, transcription factor 1): (TS28, RNA in situ) PMID:20932939
- Ccr7 (C-C motif chemokine receptor 7): (TS28, RNA in situ) PMID:20932939
- Vsir (V-set immunoregulatory receptor): (TS28, immunohistochemistry) PMID:21768399
- Cdkn1b (cyclin dependent kinase inhibitor 1B): (TS28, immunohistochemistry) PMID:11218061
- Wdr12 (WD repeat domain 12): (TS28, RNA in situ) PMID:11827460
- Pde2a (phosphodiesterase 2A, cGMP-stimulated): (TS28, immunohistochemistry) PMID:19506089
- Per1 (period circadian clock 1): (TS28, RNA in situ) PMID:20932939; (TS27, RNA in situ) PMID:20932939
- Atp8a1 (ATPase phospholipid transporting 8A1): (TS28, knock-in reporter)
- Ihh (Indian hedgehog): (TS28, immunohistochemistry) PMID:10981962
- H2-DMb1 (histocompatibility 2, class II, locus Mb1): (TS28, RNA in situ) PMID:8774363
- Vcam1 (vascular cell adhesion molecule 1): (TS28, immunohistochemistry) PMID:7526952
- Pou3f2 (POU domain, class 3, transcription factor 2): (TS28, RNA in situ) PMID:20932939
- Adgre1 (adhesion G protein-coupled receptor E1): (TS28, immunohistochemistry) PMID:9560474
- Pml (promyelocytic leukemia): (TS28, RNA in situ) PMID:20932939
- Dtx3l (deltex 3-like, E3 ubiquitin ligase): (TS28, RNA in situ) PMID:18069692
- Il7 (interleukin 7): (TS28, knock-in reporter) PMID:22786774
- Mtmr2 (myotubularin related protein 2): (TS28, knock-in reporter)
- Foxk1 (forkhead box K1): (TS28, RNA in situ) PMID:20932939; (TS27, RNA in situ) PMID:20932939
- Limk2 (LIM domain kinase 2): (TS28, immunohistochemistry) PMID:16399995
- Mxd1 (MAX dimerization protein 1): (TS28, RNA in situ) PMID:9519870
- Rxra (retinoid X receptor alpha): (TS28, RNA in situ) PMID:20932939; (TS27, RNA in situ) PMID:20932939
- Ifitm1 (interferon induced transmembrane protein 1): (TS28, knock-in reporter) PMID:23115618
- Ltb (lymphotoxin B): (TS28, RNA in situ) PMID:7846035
- Celsr2 (cadherin, EGF LAG seven-pass G-type receptor 2): (TS28, knock-in reporter)
- Meis3 (Meis homeobox 3): (TS28, RNA in situ) PMID:20932939; (TS27, RNA in situ) PMID:20932939
- Mpzl2 (myelin protein zero-like 2): (TS28, immunohistochemistry) PMID:17362876
- Irf4 (interferon regulatory factor 4): (TS28, RNA in situ) PMID:20932939
- Arf6 (ARF GTPase 6): (TS27, RNA in situ) PMID:21069828; (TS28, RNA in situ) PMID:21069828
- Trpm5 (transient receptor potential cation channel, subfamily M, member 5): (TS28, knock-in reporter)
- Parp9 (poly (ADP-ribose) polymerase family, member 9): (TS26, RNA in situ) PMID:18069692; (TS28, RNA in situ) PMID:18069692
- Slc9a6 (solute carrier family 9 (sodium/hydrogen exchanger), member 6): (TS28, knock-in reporter)
- Pde11a (phosphodiesterase 11A): (TS28, immunohistochemistry) PMID:33127481
- Ripk3 (receptor-interacting serine-threonine kinase 3): (TS28, immunohistochemistry) PMID:25575566
- Psap (prosaposin): (TS28, RNA in situ) PMID:7992842
- Nr4a1 (nuclear receptor subfamily 4, group A, member 1): (TS28, RNA in situ) PMID:20932939
- Zap70 (zeta-chain (TCR) associated protein kinase): (TS27, RNA in situ) PMID:7553892; (TS28, RNA in situ) PMID:7553892
- Nkx2-6 (NK2 homeobox 6): (TS28, RNA in situ) PMID:20932939; (TS27, RNA in situ) PMID:20932939
- Tspan32 (tetraspanin 32): (TS27, RNA in situ) PMID:10950922
- Hes6 (hairy and enhancer of split 6): (TS27, RNA in situ) PMID:20932939
- Tgfbr1 (transforming growth factor, beta receptor I): (TS28, knock-in reporter)
- Bpifa1 (BPI fold containing family A, member 1): (TS26, RNA in situ) PMID:11396972; (TS27, RNA in situ) PMID:11396972; 1 more
- Sema5a (sema domain, seven thrombospondin repeats (type 1 and type 1-like), transmembrane domain (TM) and short cytoplasmic domain, (semaphorin) 5A): (TS28, knock-in reporter)
- Ikzf4 (IKAROS family zinc finger 4): (TS28, RNA in situ) PMID:20932939; (TS27, RNA in situ) PMID:20932939
- Tal1 (T cell acute lymphocytic leukemia 1): (TS28, immunohistochemistry) PMID:8118024
- Parp14 (poly (ADP-ribose) polymerase family, member 14): (TS28, RNA in situ) PMID:18069692; (TS26, RNA in situ) PMID:18069692
- Aire (autoimmune regulator): (TS28, RNA in situ) PMID:10925280
- Elf3 (E74-like factor 3): (TS28, RNA in situ) PMID:20932939; (TS27, RNA in situ) PMID:20932939
- Tfap2a (transcription factor AP-2, alpha): (TS28, RNA in situ) PMID:20932939
- Gsk3b (glycogen synthase kinase 3 beta): (TS28, knock-in reporter)
- Slc40a1 (solute carrier family 40 (iron-regulated transporter), member 1): (TS28, knock-in reporter)
- Osmr (oncostatin M receptor): (TS27, RNA in situ) PMID:12049776; (TS28, RNA in situ) PMID:12049776
- Lpxn (leupaxin): (TS27, RNA in situ) PMID:20932939; (TS28, RNA in situ) PMID:20932939
- Nr4a3 (nuclear receptor subfamily 4, group A, member 3): (TS27, RNA in situ) PMID:20932939; (TS28, RNA in situ) PMID:20932939
- Slc46a2 (solute carrier family 46, member 2): (TS28, RNA in situ) PMID:10706709
- Cmklr1 (chemerin chemokine-like receptor 1): (TS28, RNA in situ) PMID:9144535
- Reg3g (regenerating islet-derived 3 gamma): (TS28, immunohistochemistry) PMID:21681751
- Krt5 (keratin 5): (TS28, immunohistochemistry) PMID:17683113; (TS28, immunohistochemistry) PMID:20932939
- Mxd4 (Max dimerization protein 4): (TS28, RNA in situ) PMID:9519870
- Xcr1 (chemokine (C motif) receptor 1): (TS28, knock-in reporter)
- Cenpu (centromere protein U): (TS28, RNA in situ) PMID:23724000
- Phc1 (polyhomeotic 1): (TS27, RNA in situ) PMID:20932939; (TS28, RNA in situ) PMID:20932939
- Mxd3 (Max dimerization protein 3): (TS28, RNA in situ) PMID:9519870
- H2-Ob (histocompatibility 2, O region beta locus): (TS28, RNA in situ) PMID:8774363
- Mrc1 (mannose receptor, C type 1): (TS28, immunohistochemistry) PMID:9560474
- Ppm1g (protein phosphatase 1G (formerly 2C), magnesium-dependent, gamma isoform): (TS28, knock-in reporter)
- Tmprss13 (transmembrane protease, serine 13): (TS28, knock-in reporter)
- Rtn1 (reticulon 1): (TS28, immunohistochemistry) PMID:33542915
- Kcnh5 (potassium voltage-gated channel, subfamily H (eag-related), member 5): (TS28, knock-in reporter)

Further genes annotated to more specific terms (7):
Fn1 Tbata Lypd3 Aff4 Tnc Foxn1 Epha1

Structure: thymus medullary core
Identifier: EMAPA:19305
Parent terms: part of thymus
Child terms with annotated genes: hassall's corpuscle (3); thymus medulla epithelium (9)
